Disease: Atrophy of the spinal cord
Species: Homo sapiens
Database: DisGeNET, all sources
UMLS: C1389102
Class: Disease or Syndrome

Score 0.1 to 0.3 (7):
LMNB1, DNAJC3, ALDH18A1, CYP7B1, PNPLA6, CCT5, FA2H

Score below 0.1, mostly text-mined (6):
- AIF1 (allograft inflammatory factor 1)
- CISH (cytokine inducible SH2 containing protein)
- GFAP (glial fibrillary acidic protein)
- SMN1 (survival of motor neuron 1, telomeric)
- WASHC5 (WASH complex subunit 5)
- MFN2 (mitofusin 2)
